# protein O-linked glycosylation

Organism: Mus musculus
Source: Gene Ontology annotations
Aspect: biological process
Evidence codes: IBA biological aspect of ancestor; IDA direct assay; IEA electronic annotation; IMP mutant phenotype; ISA sequence alignment; ISO sequence orthology; ISS sequence or structural similarity; TAS traceable author statement

A glycoprotein biosynthetic process starting with the covalent linkage of carbohydrate or carbohydrate derivative unit via a glycosidic bond to the oxygen atom of a serine, threonine, hydroxylysine, hydroxyproline or tyrosine side chain in a protein, which can be further elongated with the sequential addition of sugar units resulting in the formation of a protein O-linked glycan.

Genes annotated directly (33):
- Galntl6 (UDP-N-acetyl-alpha-D-galactosamine:polypeptide N-acetylgalactosaminyltransferase-like 6): involved in, IEA
- Pomt1 (protein-O-mannosyltransferase 1): involved in, IMP PMID:21452199; IEA
- Galnt18 (polypeptide N-acetylgalactosaminyltransferase 18): involved in, IBA; ISO
- Tet1 (tet methylcytosine dioxygenase 1): involved in, IMP PMID:23352454
- Pomk (protein-O-mannose kinase): involved in, IDA PMID:23929950; IEA; ISS; IBA; 1 more
- Ogt (O-linked N-acetylglucosamine (GlcNAc) transferase (UDP-N-acetylglucosamine:polypeptide-N-acetylglucosaminyl transferase)): acts upstream of or within, TAS PMID:10801981; IDA PMID:17670746; IDA PMID:23777819; ISS PMID:9083067 | involved in, IEA; ISS; IBA; ISO
- Vegfb (vascular endothelial growth factor B): acts upstream of or within, IDA PMID:8702615
- Xxylt1 (xyloside xylosyltransferase 1): involved in, IEA
- Galnt1 (polypeptide N-acetylgalactosaminyltransferase 1): acts upstream of or within, IDA PMID:11278534; IDA PMID:12407114 | involved in, IBA; ISO
- Gcnt3 (glucosaminyl (N-acetyl) transferase 3, mucin type): acts upstream of or within, ISO
- Colgalt1 (collagen beta(1-O)galactosyltransferase 1): involved in, ISO
- Pomgnt2 (protein O-linked mannose beta 1,4-N-acetylglucosaminyltransferase 2): involved in, IMP PMID:24256719; IMP PMID:26060116; ISS; IEA; 1 more
- Pomgnt1 (protein O-linked mannose beta 1,2-N-acetylglucosaminyltransferase): acts upstream of or within, IMP PMID:16458488; ISO | involved in, IEA; ISO
- Plod3 (procollagen-lysine, 2-oxoglutarate 5-dioxygenase 3): involved in, ISO
- Tet2 (tet methylcytosine dioxygenase 2): involved in, IMP PMID:23353889; IEA; ISO
- Galnt3 (polypeptide N-acetylgalactosaminyltransferase 3): acts upstream of or within, IMP (has input Fgf23) PMID:19213845 | involved in, IMP (occurs in cytoplasm) PMID:31882545; IDA PMID:8912633; IBA; IEA; 1 more
- Galnt13 (polypeptide N-acetylgalactosaminyltransferase 13): acts upstream of or within, IDA PMID:12407114 | involved in, IBA
- Eogt (EGF domain specific O-linked N-acetylglucosamine transferase): involved in, IDA PMID:22310717
- St6galnac2 (ST6 (alpha-N-acetyl-neuraminyl-2,3-beta-galactosyl-1,3)-N-acetylgalactosaminide alpha-2,6-sialyltransferase 2): involved in, ISS; IBA; IEA; ISO
- Trak2 (trafficking protein, kinesin binding 2): involved in, ISO
- St8sia6 (ST8 alpha-N-acetyl-neuraminide alpha-2,8-sialyltransferase 6): acts upstream of or within, IDA PMID:11980897
- Galnt10 (polypeptide N-acetylgalactosaminyltransferase 10): acts upstream of or within, IDA PMID:11278534 | involved in, IBA; IEA
- Galnt7 (polypeptide N-acetylgalactosaminyltransferase 7): acts upstream of or within, IDA PMID:11278534 | involved in, IBA; IEA
- B3galnt2 (UDP-GalNAc:betaGlcNAc beta 1,3-galactosaminyltransferase, polypeptide 2): involved in, ISS; IBA; IEA; ISO; 1 more
- Mgat5b (mannoside acetylglucosaminyltransferase 5, isoenzyme B): involved in, IEA; ISO
- C1galt1c1 (C1GALT1-specific chaperone 1): acts upstream of or within, IMP PMID:20439703; IMP (occurs in platelet) PMID:22988088; ISO | involved in, ISS; IEA; ISO
- C1galt1 (core 1 synthase, glycoprotein-N-acetylgalactosamine 3-beta-galactosyltransferase, 1): acts upstream of or within, IMP PMID:21383503
- A4gnt (alpha-1,4-N-acetylglucosaminyltransferase): acts upstream of or within, IMP (occurs in mucous neck cell of gastric gland; occurs in alimentary system mucosa) PMID:22307328 | involved in, IBA
- Poglut1 (protein O-glucosyltransferase 1): acts upstream of or within, IMP (occurs in liver) PMID:21490058; ISO | involved in, IBA
- Large1 (LARGE xylosyl- and glucuronyltransferase 1): acts upstream of or within, IMP PMID:19346129
- Fut4 (fucosyltransferase 4): involved in, ISS; ISO
- Pomt2 (protein-O-mannosyltransferase 2): involved in, IMP PMID:21452199; IEA
- Galnt2 (polypeptide N-acetylgalactosaminyltransferase 2): acts upstream of or within, ISA PMID:9153242 | involved in, ISS; IBA; IEA; ISO

Genes annotated directly: involved in, ISS; IEA; ISO (4):
Pgm3 Tet3 Fut9 Fktn

Genes annotated directly: involved in, IBA (10):
- Galnt11 (polypeptide N-acetylgalactosaminyltransferase 11)
- Galnt12 (polypeptide N-acetylgalactosaminyltransferase 12)
- Galnt14 (polypeptide N-acetylgalactosaminyltransferase 14)
- Galnt15 (polypeptide N-acetylgalactosaminyltransferase 15)
- Galnt16 (polypeptide N-acetylgalactosaminyltransferase 16)
- Galnt17 (polypeptide N-acetylgalactosaminyltransferase 17)
- Galnt4 (polypeptide N-acetylgalactosaminyltransferase 4)
- Galnt5 (polypeptide N-acetylgalactosaminyltransferase 5)
- Galnt6 (polypeptide N-acetylgalactosaminyltransferase 6)
- Galnt9 (polypeptide N-acetylgalactosaminyltransferase 9)

Further genes annotated to more specific terms (78):
Angpt1, B3galt6, B3gat1, B3gat2, B3gat3, B3glct, B4gat1, Chpf, Chpf2, Chst11, Chst12, Chst13, Chst14, Chst3, Chst7, Chsy1, Chsy3, Crppa, Csgalnact1, Csgalnact2, Cytl1, Dpm1, Dse, Ext1, Ext2,
Extl1, Extl3, Fkrp, Fut1, Fut2, Fut2b, Fut8, Gcnt1, Glce, Gxylt1, Gxylt2, Hs2st1, Hs3st1, Hs3st2, Hs3st3a1, Hs3st3b1, Hs3st4, Hs3st5, Hs3st6, Hs6st1, Hs6st2, Hs6st3, Igf1, Large2, Lipc,
Ndst1, Ndst2, Ndst3, Ndst4, Nus1, Pofut1, Pofut2, Pofut3, Pofut4, Poglut2, Poglut3, Pxylp1, Rxylt1, Slc10a7, Slc35b2, Slc35d1, Slc35d2, Slc35h1, Tmem260, Tmtc1, Tmtc2, Tmtc3, Tmtc4, Ugdh, Ust,
Vangl2, Xylt1, Xylt2

Identifier: GO:0006493
Synonyms: protein amino acid O-linked glycosylation
Parent terms: is a glycoprotein biosynthetic process
Child terms with annotated genes: protein O-linked glycosylation via N-acetylgalactosamine (17); protein O-linked glycosylation via mannose (18); protein O-linked glycosylation via fucose (10); protein O-linked glycosylation via glucose (6); protein O-linked glycosylation via galactose (2); protein O-linked glycosylation via xylose (55)
